Organism: Gallus gallus
Source: Gene Ontology annotations
Aspect: biological process
Evidence codes: IBA biological aspect of ancestor

Genes annotated directly (3):
- OPTC (opticin): involved in, IBA
- OGN (osteoglycin): involved in, IBA
- EPYC (epiphycan): involved in, IBA

GO term: articular cartilage development
The process whose specific outcome is the progression of articular cartilage over time, from its formation to the mature structure.
Identifier: GO:0061975
Synonyms: articular cartilage of joint development
Parent terms: is a cartilage development
